GO term: stomatal complex formation
Species: Arabidopsis thaliana
Database: Gene Ontology annotations
Description: The process that gives rise to the stomatal complex. This process pertains to the initial formation of a structure from unspecified parts. The stomatal complex is the stomatal guard cells and their associated epidermal cells.
Identifier: GO:0010376
Parent terms: is a anatomical structure formation involved in morphogenesis; part of stomatal complex morphogenesis
Aspect: biological process
Evidence codes: IEA electronic annotation; IEP expression pattern; IMP mutant phenotype; TAS traceable author statement

Genes annotated directly (7):
- MYB100 (myb domain protein 100): involved in, IEA
- CPC (Homeodomain-like superfamily protein): involved in, IMP PMID:19513241
- TMM (Leucine-rich repeat (LRR) family protein): involved in, IMP PMID:11090210; IMP PMID:9684356
- CDKB1;1 (cyclin-dependent kinase B1;1): acts upstream of or within, IEP PMID:15031414; TAS PMID:16949857 | involved in, IEP PMID:20675570
- MYB22 (myb domain protein 22): involved in, IEA
- MYB88 (myb domain protein 88): involved in, IMP PMID:20675570; IEA
- FLP (Duplicated homeodomain-like superfamily protein): involved in, IEP PMID:16155180; IMP PMID:20675570; IEA
